Transcription factor: Elk4 (ETS transcription factor ELK4)
Species: Mus musculus
Database: DoRothEA
Confidence scale: A (highest, curated) to E (lowest, predicted from motifs or co-expression)

Confidence C, positive mode of regulation (14):
- Actb (actin, beta)
- Arpc5l (actin related protein 2/3 complex, subunit 5-like)
- Asb1 (ankyrin repeat and SOCS box-containing 1)
- Egr1 (early growth response 1)
- Ercc1 (excision repair cross-complementing rodent repair deficiency, complementation group 1)
- Fos (Fos proto-oncogene, AP-1 transcription factor subunit)
- Kdm5a (lysine demethylase 5A)
- Krt8 (keratin 8)
- Ncoa7 (nuclear receptor coactivator 7)
- Scaf11 (SR-related CTD-associated factor 11)
- Sec14l1 (SEC14-like lipid binding 1)
- Septin10 (septin 10)
- Slc4a7 (solute carrier family 4, sodium bicarbonate cotransporter, member 7)
- Zfand6 (zinc finger, AN1-type domain 6)
